Organism: Arabidopsis thaliana
Source: Gene Ontology annotations
Aspect: biological process
Evidence codes: IMP mutant phenotype; ISS sequence or structural similarity

Genes annotated directly (3):
- AT4G32700 (MUS308 and mammalian DNA polymerase-like protein): involved in, IMP PMID:16517762
- SE (C2H2 zinc-finger protein SERRATE (SE)): acts upstream of or within, IMP PMID:16222298
- DEK1 (calpain-type cysteine protease family): involved in, ISS

GO term: regulation of adaxial/abaxial pattern formation
Any process that modulates the frequency, rate or extent of adaxial/abaxial pattern formation.
Identifier: GO:2000011
Parent terms: is a regulation of multicellular organismal process
Regulates: regulates adaxial/abaxial pattern specification
